# stomach development

Organism: Macaca mulatta
Source: Gene Ontology annotations
Aspect: biological process
Evidence codes: IEA electronic annotation

The process whose specific outcome is the progression of the stomach over time, from its formation to the mature structure. The stomach is an expanded region of the vertebrate alimentary tract that serves as a food storage compartment and digestive organ.

Genes annotated directly (1):
- KCNQ1 (potassium voltage-gated channel subfamily Q member 1): involved in, IEA

Further genes annotated to more specific terms (1):
- NPHP3 (nephrocystin 3)

Identifier: GO:0062094
Parent terms: is a animal gross anatomical part developmental process; part of digestive tract development
Child terms with annotated genes: determination of stomach left/right asymmetry (1)
